GO term: regulation of phagocytosis
Species: Macaca mulatta
Database: Gene Ontology annotations
Description: Any process that modulates the frequency, rate or extent of phagocytosis, the process in which phagocytes engulf external particulate material.
Identifier: GO:0050764
Parent terms: is a regulation of endocytosis
Regulates: regulates phagocytosis
Child terms with annotated genes: negative regulation of phagocytosis (9); positive regulation of phagocytosis (55); regulation of phagocytosis, engulfment (10); regulation of apoptotic cell clearance (7)
Aspect: biological process
Evidence codes: IEA electronic annotation

Genes annotated directly: involved in, IEA (7):
- FGR (FGR proto-oncogene, Src family tyrosine kinase)
- HCK (HCK proto-oncogene, Src family tyrosine kinase)
- ITGAV (integrin subunit alpha V)
- LETMD1 (LETM1 domain containing 1)
- PTPRC (protein tyrosine phosphatase receptor type C)
- SPHK1 (sphingosine kinase 1)
- SYK (spleen associated tyrosine kinase)

Further genes annotated to more specific terms (64):
- A0A5F7Z9Q7
- ADIPOQ (adiponectin, C1Q and collagen domain containing)
- AHSG (alpha 2-HS glycoprotein)
- ALLC (allantoicase)
- ANO6 (anoctamin 6)
- APOA1 (apolipoprotein A1)
- APOA2 (apolipoprotein A2)
- APPL1 (adaptor protein, phosphotyrosine interacting with PH domain and leucine zipper 1)
- APPL2 (adaptor protein, phosphotyrosine interacting with PH domain and leucine zipper 2)
- AZU1 (azurocidin 1)
- C3 (complement C3)
- C4B (complement C4B (Chido/Rodgers blood group))
- CALR (calreticulin)
- CAMK1D (calcium/calmodulin dependent protein kinase ID)
- CD300A (CD300a molecule)
- CD47 (CD47 molecule)
- CD5L (CD5 molecule like)
- CLEC7A (C-type lectin domain containing 7A)
- COLEC10 (collectin subfamily member 10)
- COLEC11 (collectin subfamily member 11)
- CYBA (cytochrome b-245 alpha chain)
- DOCK2 (dedicator of cytokinesis 2)
- DYSF (dysferlin)
- F2RL1 (F2R like trypsin receptor 1)
- FCGR1A (Fc gamma receptor Ia)
- FCGR2A (Fc gamma receptor IIa)
- FCN3 (ficolin 3)
- FPR2 (formyl peptide receptor 2)
- GAS6 (growth arrest specific 6)
- IL15 (interleukin 15)
- IL15RA (interleukin 15 receptor subunit alpha)
- IL2RB (interleukin 2 receptor subunit beta)
- IL2RG (interleukin 2 receptor subunit gamma)
- LMAN2 (lectin, mannose binding 2)
- LOC701715
- LOC712405
- LOC714514 (complement C3)
- LOC715912 (signal-regulatory protein beta-1)
- LOC716034 (signal-regulatory protein gamma)
- LOC721200 (complement C4-A)
- LOC723314
- LYAR (Ly1 antibody reactive)
- MBL1 (mannose binding lectin 1)
- MBL2 (mannose binding lectin 2)
- MERTK (MER proto-oncogene, tyrosine kinase)
- MYO18A (myosin XVIIIA)
- NCKAP1L (NCK associated protein 1 like)
- PIP4P2 (phosphatidylinositol-4,5-bisphosphate 4-phosphatase 2)
- PRKACA (protein kinase cAMP-activated catalytic subunit alpha)
- PYCARD (PYD and CARD domain containing)
- RAB31 (RAB31, member RAS oncogene family)
- RACK1 (receptor for activated C kinase 1)
- SFTPA1 (surfactant protein A1)
- SFTPD (surfactant protein D)
- SIRPA (signal regulatory protein alpha)
- SNX3 (sorting nexin 3)
- SOD1 (superoxide dismutase 1)
- STAP1 (signal transducing adaptor family member 1)
- STAT3 (signal transducer and activator of transcription 3)
- SYT11 (synaptotagmin 11)
- TGM2 (transglutaminase 2)
- TREM2 (triggering receptor expressed on myeloid cells 2)
- TUB (TUB bipartite transcription factor)
- TULP1 (TUB like protein 1)
